# dTMP kinase activity

Organism: Candida albicans SC5314
Source: Gene Ontology annotations
Aspect: molecular function
Evidence codes: IBA biological aspect of ancestor

Catalysis of the reaction: dTMP + ATP = dTDP + ADP.

Genes annotated directly (1):
- CAALFM_C111790WA (bifunctional thymidylate/uridylate kinase): enables, IBA

Identifier: GO:0004798
Synonyms: thymidylate kinase activity
Parent terms: is a deoxynucleoside phosphate kinase activity, ATP as phosphate donor
